Organism: Arabidopsis thaliana
Source: Gene Ontology annotations
Aspect: cellular component
Evidence codes: IDA direct assay

Genes annotated directly (1):
- AT3G44050 (P-loop containing nucleoside triphosphate hydrolases superfamily protein): located in, IDA PMID:33751090

GO term: nuclear envelope lumen
The region between the two lipid bilayers of the nuclear envelope; 20-40 nm wide.
Identifier: GO:0005641
Synonyms: nuclear intermembrane space; perinuclear space
Parent terms: is a organelle envelope lumen; part of nuclear envelope
